# regulation of androgen receptor signaling pathway

Organism: Macaca mulatta
Source: Gene Ontology annotations
Aspect: biological process
Evidence codes: IBA biological aspect of ancestor; IEA electronic annotation

Any process that modulates the rate, frequency, or extent of the androgen receptor signaling pathway.

Genes annotated directly (1):
- SAFB2 (scaffold attachment factor B2): involved in, IBA

Genes annotated directly: involved in, IEA (9):
DDX5, EP300, KDM5D, PARK7, PRMT2, RNF14, RNF6, TRIM68, USP26

Further genes annotated to more specific terms (15):
DAB2 FOXH1 FOXP1 HEYL NCOR1 NCOR2 NODAL PHB1 PIAS2 SFRP1 SIRT1 SMARCA4 TCF21 TCF7L2 ZBTB7A

Identifier: GO:0060765
Synonyms: regulation of androgen receptor signalling pathway
Parent terms: is a regulation of intracellular steroid hormone receptor signaling pathway
Regulates: regulates androgen receptor signaling pathway
Child terms with annotated genes: negative regulation of androgen receptor signaling pathway (15)
